microRNA set: activation of innate immune response (GO:0002218)
Species: Mus musculus
Database: miEAA, GO Annotations indirect mature

microRNAs (83):
- mmu-let-7e-5p
- mmu-miR-1187
- mmu-miR-1198-5p
- mmu-miR-124-3p
- mmu-miR-129-5p
- mmu-miR-136-5p
- mmu-miR-142a-3p
- mmu-miR-149-5p
- mmu-miR-15a-5p
- mmu-miR-17-5p
- mmu-miR-182-5p
- mmu-miR-185-5p
- mmu-miR-186-5p
- mmu-miR-1927
- mmu-miR-1930-5p
- mmu-miR-1931
- mmu-miR-1943-5p
- mmu-miR-19b-3p
- mmu-miR-1b-5p
- mmu-miR-203-3p
- mmu-miR-212-3p
- mmu-miR-216a-5p
- mmu-miR-216b-5p
- mmu-miR-27a-3p
- mmu-miR-290a-5p
- mmu-miR-292a-5p
- mmu-miR-301b-3p
- mmu-miR-3065-5p
- mmu-miR-3097-5p
- mmu-miR-30a-5p
- mmu-miR-30b-5p
- mmu-miR-30c-5p
- mmu-miR-30d-5p
- mmu-miR-30e-5p
- mmu-miR-324-3p
- mmu-miR-328-3p
- mmu-miR-329-3p
- mmu-miR-331-3p
- mmu-miR-344d-3p
- mmu-miR-344e-3p
- mmu-miR-3473a
- mmu-miR-34b-5p
- mmu-miR-362-3p
- mmu-miR-362-5p
- mmu-miR-369-3p
- mmu-miR-369-5p
- mmu-miR-374b-5p
- mmu-miR-374c-5p
- mmu-miR-377-3p
- mmu-miR-384-5p
- mmu-miR-410-3p
- mmu-miR-425-5p
- mmu-miR-466a-5p
- mmu-miR-466b-3p
- mmu-miR-466c-3p
- mmu-miR-466d-5p
- mmu-miR-466e-5p
- mmu-miR-466f-3p
- mmu-miR-466i-3p
- mmu-miR-466i-5p
- mmu-miR-466k
- mmu-miR-466l-5p
- mmu-miR-466m-3p
- mmu-miR-466o-3p
- mmu-miR-466p-3p
- mmu-miR-466p-5p
- mmu-miR-467f
- mmu-miR-486a-5p
- mmu-miR-486b-5p
- mmu-miR-500-3p
- mmu-miR-501-3p
- mmu-miR-5101
- mmu-miR-511-3p
- mmu-miR-5125
- mmu-miR-590-3p
- mmu-miR-664-3p
- mmu-miR-669b-5p
- mmu-miR-669f-3p
- mmu-miR-677-5p
- mmu-miR-741-3p
- mmu-miR-758-3p
- mmu-miR-874-3p
- mmu-miR-882
